Organism: Homo sapiens
Source: Enrichr library PFOCR Pathways 2023
Set type: genes read from a pathway figure of a published paper
Resource: https://pfocr.wikipathways.org/

Genes (9):
ATM, MYC, ORC2, PDGFB, RB1, REN, REN1, SI, SMC1B

Gene list: PMC7868698 F2
Study: PMC7868698
